Organism: Danio rerio
Source: ZFIN single-gene phenotypes, by affected structure or process
Aspect: biological process
Further genes annotated only to more specific terms: 349

Genes whose perturbation gives this phenotype (3):
- gne (glucosamine (UDP-N-acetyl)-2-epimerase/N-acetylmannosamine kinase): (increased magnitude) gne<rm4/rm4> ZDB-PUB-221115-3
- stk11 (serine/threonine kinase 11): (increased rate) stk11<hu1968/hu1968> ZDB-PUB-110317-20
- agrp (agouti related neuropeptide): (increased rate) WT + MO1-agrp ZDB-PUB-130703-28

Phenotype: metabolic process
A cellular process consisting of the biochemical pathways by which a living organism transforms chemical substances. This includes including anabolism (biosynthetic process) and catabolism (catabolic process). Metabolic processes includes the transformation of small molecules, as well  macromolecular processes such as DNA repair and replication, protein synthesis and degradation.
Identifier: GO:0008152
Synonyms: metabolism
Parent terms: is a cellular process
Child terms with annotated genes: generation of precursor metabolites and energy (40); translational initiation (1); modified amino acid metabolic process (1); sulfur compound metabolic process (8); phosphorus metabolic process (15); phosphate-containing compound metabolic process (15); catabolic process (43); biosynthetic process (196); amine metabolic process (16); antibiotic metabolic process (1); phenol-containing compound metabolic process (36); secondary metabolic process (21); methylation (6); collagen metabolic process (3); tetrapyrrole metabolic process (12); ketone metabolic process (4); indole-containing compound metabolic process (2); pigment metabolic process (33); hormone metabolic process (31); macromolecule metabolic process (193); primary metabolic process (232); small molecule metabolic process (37); respiratory burst (4); nitrogen cycle metabolic process (1); purine-containing compound metabolic process (12); pyridine-containing compound metabolic process (4); oxygen metabolic process (5); reactive oxygen species metabolic process (4); prenylation (1); olefinic compound metabolic process (5); carbohydrate derivative metabolic process (31); reactive nitrogen species metabolic process (2)
